Set: Galactosialidosis
Species: Homo sapiens
Database: Enrichr library Rare Diseases AutoRIF ARCHS4 Predictions
Set type: genes associated with a disease
Resource: https://amp.pharm.mssm.edu/geneshot/

Genes (200):
ABCD1, ABHD12, ACP2, ACP5, ADA2, AMDHD2, AMPD3, ANXA11, AP5B1, APH1A, APLP2, ARAP1, ARHGAP31, ARHGEF11, ARHGEF2, ASAH1, BCL3, C1QA, C1QC, C3AR1, C5AR1, CAPG, CAPZB, CCR1, CCR5,
CD14, CD163, CD4, CD63, CD68, CEBPB, CHMP4B, CHPF2, CLCN7, CMKLR1, CREG1, CSF1R, CTSA, CTSB, CTSD, CTSL, CTSS, CTSZ, CXCL16, CYBB, CYFIP1, CYP27A1, DRAM1, EHBP1L1, EHD1,
ELF4, EMILIN2, ENG, FAM20C, FCER1G, FCGRT, FLII, FLVCR2, FPR3, FTL, FUCA1, FURIN, GAA, GAK, GBA1, GM2A, GNAI2, GNS, GPNMB, GPR84, GRINA, GRN, HEXA, HEXB, HK3,
HMOX1, HS1BP3, ICAM1, IFI30, IFNGR2, IL13RA1, ISY1-RAB43, ITGAM, ITGAX, KCNK13, KCNQ1, KHNYN, KIAA2013, LAMP1, LASP1, LGMN, LHFPL2, LILRB2, LILRB4, LRP10, MAFG, MAN2B1, MAPKAPK2, METRNL, MGAT1,
MMP14, MMP19, MMP9, MOGS, MSC, MVP, MYO9B, NAGLU, NCF2, NINJ1, NPC2, NPL, NR1H3, NUCB1, OGFR, OSCAR, OSGIN1, P4HB, PACSIN2, PI4K2A, PIK3R5, PILRA, PKD2L1, PLA2G7, PLAUR,
PLD3, PLEKHM2, PLEKHO2, PLXNB2, PLXND1, PNPLA6, POR, PPIF, PRKCD, PSAP, RAB20, RAB35, RAB5C, RAB7B, RAPGEF1, RNH1, RRBP1, RXRA, SBNO2, SCPEP1, SDF4, SEC61A1, SIGLEC1, SIGLEC9, SIRPA,
SLAMF8, SLC15A3, SLC16A3, SLC36A1, SLC38A10, SLC39A7, SLC43A2, SLC49A3, SLC7A7, SLCO2B1, SPHK1, SPI1, SQOR, SQSTM1, SRXN1, STAB1, STK40, TBC1D2, TCIRG1, TFE3, TGOLN2, TICAM1, TLN1, TLR2, TMBIM1,
TMEM127, TMEM51, TMEM63B, TNFAIP2, TNFRSF14, TNFRSF1B, TNIP1, TNS3, TOM1, TPCN1, TPD52L2, TPP1, TREM2, TRIM25, TSPAN4, TTYH3, TYMP, TYROBP, UNC93B1, VAC14, VASP, VSIG4, WDR1, WDR81, ZDHHC5
